# superior endocardial cushion morphogenesis

Organism: Mus musculus
Source: Gene Ontology annotations
Aspect: biological process
Evidence codes: IMP mutant phenotype

The developmental process by which a superior endocardial cushion is generated and organized.

Shown not to apply (1):
- Tgfbr2 (transforming growth factor, beta receptor II): involved in, IMP PMID:17050629

Identifier: GO:1905316
Synonyms: dorsal endocardial cushion morphogenesis
Parent terms: is a endocardial cushion morphogenesis
